Organism: Homo sapiens
Source: Enrichr library Rare Diseases GeneRIF ARCHS4 Predictions
Set type: genes associated with a disease
Resource: https://www.ncbi.nlm.nih.gov/gene/about-generif

Genes (200):
A1CF A2M AADAC ABCB4 ABCC2 ABCC6 ABCG5 ABCG8 ACOT12 ACOX2 ACSM2A ACSM2B ACSM5 ACY1 ADH1A ADH1B ADH1C ADH6 AFM AGFG2 AGT AGXT AHSG AKR1C4 ALB
ALDH1L1 ALDH2 ALDH4A1 AMBP ANG ANGPTL3 AOX1 APCS APOA2 APOA5 APOC1 APOC2 APOC3 APOC4-APOC2 APOH APOM ARG1 ASGR1 ASGR2 ASL BAAT BHMT BHMT2 C1orf115 C2
C2orf72 C3 C4A C4B C4BPA C5 C6 C8A C8B CES1 CFB CFHR2 CFHR5 CFI CP CPB2 CYP2A6 CYP2C18 CYP2C8 CYP2C9 CYP2D6 CYP2E1 CYP2J2 CYP4A11 CYP4F2
CYP8B1 DPYS EHHADH ENTPD5 EPHX1 F10 F11 F12 F13B F2 F5 F7 F9 FABP1 FGA FGB FGG FGL1 FMO3 FMO5 FTCD G6PC1 GC GJB1 GLYCTK
GOLT1A GPT HABP2 HAO1 HAO2 HGD HNF4A HP HPD HPN HPR HPX HRG HSD17B6 HYAL1 INHBC ITIH1 ITIH2 ITIH3 ITIH4 KHK KNG1 LDHD MAN1A1 MAOB
MAT1A MBL2 MLXIPL MST1 MST1P2 MTARC2 MTND4P20 NR0B2 NR1H4 NR1I2 ORM1 ORM2 OTC PAH PC PCK1 PCK2 PIPOX PLA2G12B PLG PON1 POR PROC PRODH2 RBP4
RBP5 RETSAT RGN RNF128 RP11-407N17.3 RP11-903H12.5 RP4-608O15.3 SAA4 SEC16B SELENOP SEMA4G SEPHS2 SERPINA1 SERPINA10 SERPINA11 SERPINA3 SERPINA4 SERPINA5 SERPINA7 SERPINC1 SERPIND1 SERPINF1 SERPINF2 SHMT1 SLC22A1
SLC22A7 SLC28A1 SLC2A2 SLC38A3 SLC38A4 SLC39A14 SLCO1B1 SMLR1 STBD1 TDO2 TF TM4SF5 TMEM176A TMEM176B TMEM37 TMPRSS6 TMT1A TST UGT1A4 UGT1A9 UGT2B10 UGT2B15 UGT2B4 UGT2B7 VTN

Set: Tetrahydrobiopterin deficiency
